GO term: L-serine transport
Species: Homo sapiens
Database: Gene Ontology annotations
Description: The directed movement of L-serine, the L-enantiomer of 2-amino-3-hydroxypropanoic acid, into, out of or within a cell, or between cells, by means of some agent such as a transporter or pore.
Identifier: GO:0015825
Parent terms: is a L-amino acid transport; is a serine transport
Child terms with annotated genes: L-serine import across plasma membrane (3)
Aspect: biological process
Evidence codes: IBA biological aspect of ancestor; IDA direct assay; IEA electronic annotation; ISS sequence or structural similarity

Genes annotated directly (7):
- SFXN1 (sideroflexin 1): involved in, IDA PMID:30442778
- SLC38A5 (solute carrier family 38 member 5): involved in, ISS
- SFXN3 (sideroflexin 3): involved in, IEA
- SLC1A5 (solute carrier family 1 member 5): involved in, IEA
- SLC1A4 (solute carrier family 1 member 4): involved in, IDA PMID:8101838; IDA PMID:8340364; IDA PMID:8910405; IBA; 1 more
- SLC38A2 (solute carrier family 38 member 2): involved in, ISS; IEA
- SLC7A10 (solute carrier family 7 member 10): involved in, IEA
